# PD189132

Organism: Homo sapiens
Source: Probes & Drugs

Targets (4):
- KCND2 (potassium voltage-gated channel subfamily D member 2): biochemical pActivity 5.05
- KCNA5 (potassium voltage-gated channel subfamily A member 5): biochemical pActivity 5.11
- KCNB1 (potassium voltage-gated channel subfamily B member 1): biochemical pActivity 5.1
- SCN5A (sodium voltage-gated channel alpha subunit 5): biochemical pActivity 4.89
